Transcription factor: ZSCAN22 (zinc finger and SCAN domain containing 22) (part 3 of 3)
Species: Homo sapiens
Database: TFLink, small- and large-scale evidence

Targets, continued:
RDH11, RDH13, RDH14, RDM1, RDX, RECK, RECQL4, RECQL5, REEP2, REEP3, REEP4, REEP5, REEP6, REL, RELB, RELCH, RELL1, RELL2, REPIN1, REPS1, REPS2, RER1, RERE, RERG, RESF1,
RETREG2, RETREG3, RETSAT, REV3L, REX1BD, REXO1, REXO2, REXO4, REXO5, RFC1, RFC2, RFC3, RFC5, RFESD, RFFL, RFK, RFLNA, RFNG, RFT1, RFWD3, RFX2, RFX3, RFX5, RFX7, RFXANK,
RGCC, RGL1, RGL2, RGMA, RGMB, RGPD8, RGS10, RGS12, RGS14, RGS16, RGS19, RGS20, RGS3, RGS4, RGS5, RGS7, RGS9, RGS9BP, RHBDD2, RHBDD3, RHBDF2, RHCE, RHEB, RHNO1, RHOA,
RHOB, RHOBTB2, RHOBTB3, RHOC, RHOD, RHOF, RHOG, RHOT1, RHOT2, RHOU, RHOV, RHPN1, RHPN2, RIBC1, RIC8A, RIC8B, RICTOR, RIDA, RIF1, RILP, RILPL1, RILPL2, RIMKLA, RIMKLB, RIMOC1,
RIMS1, RIMS2, RIMS3, RING1, RINL, RINT1, RIOK2, RIOK3, RIOX2, RIPOR1, RIPPLY2, RIT1, RITA1, RLIG1, RLIM, RLN2, RMC1, RMDN1, RMDN2, RMDN3, RMI1, RMI2, RMND1, RMND5A, RMP64,
RNASEH2C, RND1, RND2, RND3, RNF10, RNF11, RNF111, RNF113A, RNF114, RNF115, RNF121, RNF122, RNF13, RNF130, RNF135, RNF138, RNF139, RNF14, RNF144B, RNF145, RNF146, RNF149, RNF150, RNF157, RNF166,
RNF167, RNF168, RNF169, RNF170, RNF181, RNF182, RNF185, RNF19A, RNF19B, RNF2, RNF207, RNF213, RNF214, RNF215, RNF216, RNF220, RNF225, RNF227, RNF24, RNF25, RNF26, RNF31, RNF38, RNF4, RNF41,
RNF43, RNF44, RNF5, RNF7, RNF8, RNFT2, RNGTT, RNPC3, RNPEP, RO60, ROBO1, ROBO2, ROBO3, ROCK1, ROCK2, ROGDI, ROM1, ROPN1, ROPN1L, ROR1, ROR2, RORA, RPA2, RPAIN, RPAP2,
RPAP3, RPE, RPF1, RPF2, RPGR, RPGRIP1, RPGRIP1L, RPH3AL, RPL10, RPL10A, RPL11, RPL12, RPL13, RPL13A, RPL15, RPL18, RPL18A, RPL19, RPL21, RPL22, RPL23, RPL23A, RPL26, RPL26L1, RPL27,
RPL27A, RPL29, RPL3, RPL31, RPL32, RPL35, RPL36, RPL36A, RPL36A-HNRNPH2, RPL36AL, RPL37, RPL37A, RPL38, RPL39, RPL39L, RPL4, RPL41, RPL5, RPL6, RPL7, RPL7L1, RPL8, RPLP0, RPLP1, RPN1,
RPN2, RPP14, RPP21, RPP25L, RPP30, RPP38, RPRD1A, RPRD1B, RPRD2, RPRM, RPS11, RPS12, RPS13, RPS14, RPS15, RPS15A, RPS16, RPS17, RPS18, RPS19, RPS19BP1, RPS20, RPS23, RPS24, RPS25,
RPS26, RPS27A, RPS27L, RPS28, RPS29, RPS3, RPS3A, RPS4X, RPS5, RPS6, RPS6KA1, RPS6KA2, RPS6KA3, RPS6KA5, RPS6KB1, RPS6KB2, RPS6KC1, RPS6KL1, RPS7, RPS8, RPS9, RPSA, RPTOR, RPUSD1, RPUSD2,
RRAGA, RRAGB, RRAGC, RRAS, RRAS2, RRBP1, RREB1, RRM1, RRM2B, RRN3, RRP1, RRP12, RRP15, RRP1B, RRP7A, RRP8, RRS1, RSAD1, RSBN1, RSBN1L, RSF1, RSL1D1, RSPH1, RSPH14, RSPH3,
RSPH4A, RSPO3, RSPRY1, RSRC1, RSRC2, RSRP1, RSU1, RTCA, RTF2, RTKN, RTKN2, RTL5, RTL6, RTL8A, RTL8B, RTN1, RTN2, RTN4, RTN4IP1, RTN4R, RTN4RL1, RTRAF, RTTN, RUBCN, RUFY1,
RUFY2, RUFY3, RUMY1, RUMY2, RUMY4, RUNDC1, RUNDC3A, RUNDC3B, RUNX1, RUNX2, RUNX3, RUSC1, RUSC2, RUSF1, RUVBL1, RUVBL2, RWDD1, RWDD2B, RWDD3, RWDD4, RXFP4, RXRA, RXRB, RXRG, RYK,
RYR1, RYR2, S100A1, S100A10, S100A11, S100A13, S100A2, S100A4, S100A6, S100P, S100PBP, S1PR1, S1PR5, SAAL1, SACK1B, SACK1D, SACK1G, SACK1H, SACM1L, SAE1, SAFB, SAFB2, SALL1, SALL2, SAMD10,
SAMD11, SAMD12, SAMD13, SAMD14, SAMD15, SAMD4A, SAMD4B, SAMD8, SAMHD1, SAMM50, SAMTOR, SANBR, SAP130, SAP30, SAP30BP, SAP30L, SAPCD2, SAR1A, SAR1B, SARAF, SARM1, SARNP, SARS1, SARS2, SART1,
SART3, SASS6, SAT1, SAT2, SATB1, SATB2, SAV1, SAXO1, SAXO2, SAXO5, SAXO6, SAYSD1, SBF1, SBF2, SBK2, SC5D, SCAF1, SCAF11, SCAF4, SCAF8, SCAI, SCAMP1, SCAMP2, SCAMP3, SCAMP4,
SCAMP5, SCAND1, SCAND3, SCAP, SCAPER, SCARA3, SCARB1, SCARB2, SCD, SCD5, SCFD1, SCFD2, SCG2, SCG3, SCGB1D2, SCIN, SCLT1, SCMH1, SCML1, SCN1B, SCN3B, SCN4B, SCN8A, SCNM1, SCNN1A,
SCO1, SCO2, SCOC, SCP2, SCPEP1, SCRIB, SCRN3, SCUBE1, SCUBE3, SCYL2, SCYL3, SDAD1, SDC1, SDC2, SDC3, SDCBP, SDE2, SDF2, SDF2L1, SDF4, SDHA, SDHAF1, SDHAF3, SDHAF4, SDHB,
SDHC, SDHD, SDK1, SDR39U1, SDSL, SEC11A, SEC11C, SEC13, SEC14L1, SEC14L2, SEC16A, SEC16B, SEC22A, SEC22B, SEC22C, SEC23A, SEC23B, SEC23IP, SEC24A, SEC24B, SEC24C, SEC31A, SEC61A1, SEC61B, SEC62,
SEC63, SECISBP2L, SEH1L, SEL1L, SEL1L2, SELENOF, SELENOH, SELENOK, SELENOM, SELENON, SELENOO, SELENOS, SELENOT, SELENOW, SELPLG, SEM1, SEMA3A, SEMA3G, SEMA4A, SEMA4B, SEMA4C, SEMA4G, SEMA5B, SEMA6A, SEMA6C,
SEMA6D, SEMA7A, SENP1, SENP2, SENP3, SENP5, SENP6, SENP8, SEPHS1, SEPTIN1, SEPTIN10, SEPTIN11, SEPTIN2, SEPTIN5, SEPTIN7, SEPTIN8, SEPTIN9, SERBP1, SERF2, SERGEF, SERHL2, SERINC3, SERINC5, SERP1, SERPINB1,
SERPINB8, SERPINE2, SERPING1, SERPINH1, SERPINI1, SERTAD1, SERTAD2, SERTAD3, SERTM1, SESN1, SESN2, SESN3, SET, SETBP1, SETD1A, SETD2, SETD3, SETD4, SETD5, SETD7, SETD9, SETDB1, SETMAR, SETX, SEZ6,
SEZ6L, SEZ6L2, SF3A1, SF3A2, SF3A3, SF3B2, SF3B3, SF3B4, SF3B5, SF3B6, SFI1, SFR1, SFSWAP, SFT2D1, SFT2D2, SFT2D3, SFXN1, SFXN2, SFXN3, SFXN4, SFXN5, SGCA, SGCB, SGF29, SGIP1,
SGK1, SGK3, SGMS1, SGO1, SGO2, SGPL1, SGSM1, SGSM2, SGSM3, SGTA, SGTB, SH2B1, SH2B2, SH2B3, SH2D3C, SH2D5, SH2D6, SH2D7, SH3BGR, SH3BGRL2, SH3BGRL3, SH3BP2, SH3BP5L, SH3D19, SH3GL1,
SH3GL2, SH3GL3, SH3GLB1, SH3PXD2A, SH3PXD2B, SH3RF1, SH3RF2, SHANK1, SHARPIN, SHB, SHBG, SHC1, SHC4, SHCBP1, SHFL, SHISA7, SHISAL2B, SHKBP1, SHLD1, SHLD2, SHLD3, SHMT1, SHMT2, SHOC2, SHOX2,
SHPK, SHPRH, SHQ1, SHROOM1, SHTN1, SIAE, SIAH1, SIDT2, SIGMAR1, SIK2, SIKE1, SIL1, SIMC1, SIN3A, SIN3B, SINHCAF, SIPA1L1, SIPA1L3, SIRAL2, SIRT1, SIRT2, SIRT3, SIRT4, SIRT5, SIRT6,
SIRT7, SIVA1, SIX1, SIX2, SIX4, SIX5, SKA1, SKAP2, SKI, SKIC2, SKIC3, SKIC8, SKIDA1, SKIL, SKOR1, SKP1, SKP2, SLAIN2, SLBP, SLC10A7, SLC11A2, SLC12A2, SLC12A6, SLC12A7, SLC12A9,
SLC15A4, SLC16A1, SLC16A10, SLC16A13, SLC16A3, SLC16A6, SLC16A7, SLC16A9, SLC17A5, SLC17A7, SLC18A3, SLC18B1, SLC19A2, SLC1A2, SLC1A4, SLC1A5, SLC20A1, SLC20A2, SLC22A15, SLC22A23, SLC22A5, SLC22A7, SLC24A1, SLC25A1, SLC25A11,
SLC25A12, SLC25A14, SLC25A15, SLC25A16, SLC25A19, SLC25A20, SLC25A21, SLC25A23, SLC25A24, SLC25A25, SLC25A26, SLC25A27, SLC25A28, SLC25A29, SLC25A3, SLC25A32, SLC25A33, SLC25A35, SLC25A36, SLC25A37, SLC25A38, SLC25A39, SLC25A4, SLC25A40, SLC25A42,
SLC25A44, SLC25A48, SLC25A5, SLC25A51, SLC25A53, SLC26A11, SLC26A2, SLC26A5, SLC26A6, SLC27A1, SLC27A5, SLC27A6, SLC29A1, SLC29A2, SLC2A1, SLC2A11, SLC2A12, SLC2A13, SLC2A4, SLC2A4RG, SLC2A8, SLC2A9, SLC30A1, SLC30A10, SLC30A3,
SLC30A5, SLC30A6, SLC30A9, SLC31A1, SLC31A2, SLC33A1, SLC33A2, SLC35A1, SLC35A2, SLC35A3, SLC35A4, SLC35A5, SLC35B1, SLC35B2, SLC35B3, SLC35B4, SLC35C1, SLC35D1, SLC35D3, SLC35E1, SLC35E2A, SLC35E2B, SLC35E3, SLC35E4, SLC35F1,
SLC35F2, SLC35F3, SLC35F5, SLC35G1, SLC35G2, SLC36A1, SLC36A3, SLC36A4, SLC37A2, SLC37A3, SLC38A1, SLC38A10, SLC38A11, SLC38A12, SLC38A2, SLC38A5, SLC38A8, SLC38A9, SLC39A1, SLC39A11, SLC39A13, SLC39A14, SLC39A2, SLC39A3, SLC39A4,
SLC39A6, SLC39A7, SLC39A8, SLC39A9, SLC3A2, SLC40A1, SLC41A1, SLC41A2, SLC41A3, SLC43A1, SLC44A1, SLC45A4, SLC46A1, SLC46A3, SLC47A1, SLC49A4, SLC4A11, SLC4A1AP, SLC4A2, SLC4A7, SLC4A8, SLC4A9, SLC50A1, SLC5A3, SLC5A5,
SLC60A1, SLC61A1, SLC66A1, SLC68A1, SLC6A1, SLC6A15, SLC6A17, SLC6A3, SLC6A6, SLC6A9, SLC71A1, SLC71A2, SLC71A3P, SLC7A6, SLC7A6OS, SLC7A8, SLC8A2, SLC8A3, SLC8B1, SLC9A1, SLC9A2, SLC9A5, SLC9A6, SLC9A8, SLC9A9,
SLC9B1, SLC9D1, SLCO3A1, SLCO4A1, SLCO4C1, SLCO5A1, SLF2, SLFN11, SLFN13, SLFN5, SLIRP, SLIT1, SLIT3, SLK, SLTM, SLU7, SLX9, SMAD1, SMAD2, SMAD3, SMAD4, SMAD5, SMAD6, SMAD7, SMAP1,
SMAP2, SMARCA2, SMARCA4, SMARCA5, SMARCAL1, SMARCC1, SMARCC2, SMARCD1, SMARCD2, SMC1A, SMC2, SMC3, SMCHD1, SMCO4, SMCR8, SMDT1, SMG1, SMG5, SMG6, SMG7, SMG8, SMG9, SMIM10L1, SMIM10L2A, SMIM10L2B,
SMIM12, SMIM13, SMIM14, SMIM15, SMIM19, SMIM20, SMIM24, SMIM26, SMIM29, SMIM30, SMIM7, SMIM8, SMKR1, SMNDC1, SMOX, SMPD2, SMPD3, SMPD4, SMPDL3B, SMS, SMTN, SMU1, SMUG1, SMURF1, SMURF2,
SMYD5, SNAI2, SNAP23, SNAP25, SNAP29, SNAP47, SNAP91, SNAPC1, SNAPC2, SNAPC3, SNAPC4, SNAPC5, SNAPIN, SNCA, SNCAIP, SNCB, SNED1, SNF8, SNRK, SNRNP200, SNRNP25, SNRNP40, SNRNP48, SNRNP70, SNRPA,
SNRPA1, SNRPB, SNRPB2, SNRPC, SNRPD1, SNRPD2, SNRPD3, SNRPE, SNRPF, SNRPG, SNTA1, SNTB1, SNTB2, SNU13, SNUPN, SNW1, SNX1, SNX10, SNX11, SNX12, SNX15, SNX16, SNX17, SNX18, SNX21,
SNX24, SNX27, SNX29, SNX3, SNX30, SNX4, SNX5, SNX7, SNX8, SNX9, SOAT1, SOBP, SOCS2, SOCS3, SOCS4, SOCS5, SOCS7, SOD1, SOD2, SOHLH2, SON, SORBS1, SORBS3, SORD, SORT1,
SOS1, SOWAHB, SOWAHC, SOX13, SOX14, SOX5, SOX6, SOX7, SOX8, SOX9, SP1, SP110, SP2, SP3, SP4, SP5, SP6, SP7, SPA17, SPACA5, SPAG1, SPAG16, SPAG17, SPAG4, SPAG5,
SPAG7, SPAG8, SPAG9, SPANXB1, SPARC, SPART, SPAST, SPATA1, SPATA17, SPATA2, SPATA20, SPATA24, SPATA31G1, SPATA4, SPATS2, SPATS2L, SPC24, SPC25, SPCS1, SPCS2, SPECC1, SPEF2, SPEG, SPEN, SPESP1,
SPG21, SPG7, SPHK1, SPHK2, SPICE1, SPIDR, SPIN2B, SPIN3, SPINDOC, SPINK13, SPINK2, SPINK4, SPINK5, SPINT2, SPIRE1, SPMIP8, SPNS1, SPOCD1, SPOCK1, SPOCK3, SPOP, SPOPL, SPOUT1, SPP1, SPPL2B,
SPPL3, SPRED1, SPRED2, SPRED3, SPRING, SPRTN, SPRY1, SPRY2, SPRY4, SPRYD3, SPRYD4, SPRYD7, SPSB3, SPSB4, SPTAN1, SPTB, SPTBN1, SPTBN4, SPTLC1, SPTLC2, SPTY2D1, SPX, SQLE, SQOR, SQSTM1,
SRA1, SRBD1, SRC, SRCAP, SRCIN1, SREBF2, SREK1IP1, SRF, SRFBP1, SRGAP2, SRGAP2B, SRGAP2C, SRGAP3, SRM, SRP14, SRP19, SRP54, SRP68, SRP72, SRP9, SRPK1, SRPK2, SRPRB, SRR, SRRD,
SRRM1, SRRM2, SRRM3, SRRT, SRSF1, SRSF10, SRSF11, SRSF2, SRSF3, SRSF4, SRSF5, SRSF6, SRSF7, SRSF8, SRSF9, SS18, SS18L1, SS18L2, SSBP1, SSBP3, SSBP4, SSC4D, SSH2, SSNA1, SSR1,
SSR2, SSR3, SSR4, SSRP1, SSU72, SSX2IP, ST13, ST3GAL1, ST3GAL2, ST3GAL3, ST3GAL5, ST3GAL6, ST6GAL1, ST6GALNAC2, ST6GALNAC5, ST6GALNAC6, ST7, ST7L, ST8SIA4, STAC2, STAG2, STAG3, STAM, STAM2, STAMBP,
STAMBPL1, STAP2, STARD10, STARD3, STARD3NL, STARD4, STARD5, STARD6, STARD7, STARD9, STAT2, STAT3, STAT4, STAT6, STAU1, STAU2, STC2, STEAP1, STEAP2, STEEP1, STIL, STIM2, STIMATE, STIMATE-MUSTN1, STING1,
STIP1, STK10, STK11, STK11IP, STK16, STK17A, STK25, STK26, STK3, STK32A, STK32B, STK32C, STK35, STK36, STK38L, STK40, STKLD1, STMN1, STMN3, STMN4, STMND1, STMP1, STN1, STOM, STOML1,
STOML2, STOX1, STOX2, STPG1, STRADA, STRC, STRIP1, STRN, STRN3, STT3A, STT3B, STUM, STX10, STX16, STX16-NPEPL1, STX18, STX1A, STX1B, STX3, STX4, STX5, STX6, STX7, STX8, STXBP1,
STXBP3, STXBP4, STXBP5, STXBP5L, STYK1, STYX, STYXL1, SUB1, SUCLG1, SUCLG2, SUFU, SUGCT, SUGP1, SUGP2, SUGT1, SULF1, SULF2, SULT2B1, SULT4A1, SULT6B1, SUMF1, SUMF2, SUMO2, SUMO4, SUN1,
SUOX, SUPT16H, SUPT3H, SUPT4H1, SUPT5H, SUPT6H, SUPT7L, SUPV3L1, SURF1, SURF2, SURF4, SUSD4, SUSD5, SUV39H1, SUV39H2, SUZ12, SV2B, SV2C, SVBP, SVIL, SVIP, SVOP, SWSAP1, SWT1, SYBU,
SYCE1L, SYCE2, SYCE3, SYCP2, SYCP2L, SYDE2, SYF2, SYMPK, SYN2, SYNCRIP, SYNDIG1, SYNE1, SYNGAP1, SYNGR2, SYNJ1, SYNJ2, SYNM, SYNPO, SYNPO2, SYNRG, SYP, SYPL1, SYPL2, SYS1, SYS1-DBNDD2,
SYT1, SYT11, SYT12, SYT14, SYT17, SYT2, SYT3, SYT4, SYT5, SYT7, SYTL1, SYTL2, SYVN1, SZRD1, SZT2, TAB1, TAB2, TAB3, TAC1, TACC1, TACC2, TACC3, TACO1, TACR1, TADA1,
TADA2B, TADA3, TAF1, TAF10, TAF11, TAF12, TAF13, TAF15, TAF1A, TAF1B, TAF1C, TAF1D, TAF2, TAF3, TAF4, TAF4B, TAF5, TAF5L, TAF6, TAF6L, TAF7, TAF8, TAF9, TAF9B, TAFA2,
TAFAZZIN, TALDO1, TAMALIN, TAMM41, TANC1, TANGO2, TAOK1, TAOK2, TAOK3, TAP1, TAP2, TAPBP, TAPT1, TARBP2, TARS1, TARS2, TAS1R1, TAS2R14, TASOR2, TATDN1, TATDN2, TATDN3, TAX1BP3, TBC1D1, TBC1D10A,
TBC1D10B, TBC1D12, TBC1D13, TBC1D14, TBC1D15, TBC1D16, TBC1D17, TBC1D19, TBC1D2, TBC1D20, TBC1D22A, TBC1D22B, TBC1D23, TBC1D2B, TBC1D30, TBC1D32, TBC1D4, TBC1D5, TBC1D7, TBC1D8, TBC1D8B, TBC1D9B, TBCA, TBCB, TBCC,
TBCCD1, TBCD, TBCE, TBCEL, TBCK, TBKBP1, TBL1XR1, TBL3, TBP, TBPL1, TBX1, TBX18, TBX20, TBX3, TBX6, TC2N, TCAF1, TCAIM, TCAP, TCEA1, TCEA2, TCEAL1, TCEAL9, TCEANC, TCEANC2,
TCERG1, TCF12, TCF19, TCF24, TCF25, TCF3, TCF4, TCF7, TCF7L2, TCN2, TCOF1, TCP1, TCP11L1, TCP11L2, TCTA, TCTN1, TCTN2, TCTN3, TDG, TDP1, TDP2, TDRD3, TDRKH, TEAD2, TEAD4,
TEC, TECPR1, TECPR2, TEDC1, TEDC2, TEF, TEFM, TEKT3, TELO2, TEN1, TENM3, TENM4, TENT2, TENT4A, TENT4B, TENT5B, TENT5C, TEPSIN, TERF2, TERF2IP, TES, TESC, TESK2, TESMIN, TET3,
TEX14, TEX19, TEX2, TEX261, TEX38, TEX9, TFAP2A, TFAP2C, TFAP4, TFB1M, TFB2M, TFCP2, TFDP1, TFDP2, TFE3, TFEB, TFIP11, TFPI2, TFPT, TFRC, TGDS, TGFA, TGFB1, TGFB1I1, TGFB2,
TGFBR1, TGFBR3L, TGIF1, TGIF2, TGM2, TGOLN2, TGS1, THADA, THAP1, THAP10, THAP12, THAP2, THAP3, THAP4, THAP5, THAP6, THAP7, THAP8, THBS3, THBS4, THEM4, THEMIS2, THG1L, THNSL1, THOC1,
THOC2, THOC3, THOC5, THOP1, THRAP3, THSD4, THSD7A, THTPA, THUMPD1, THUMPD3, THYN1, TIA1, TIAL1, TIAM1, TICAM2, TICRR, TIE1, TIFA, TIGAR, TIGD1, TIGD3, TIGD4, TIGD6, TIGD7, TIMCC,
TIMM10, TIMM10B, TIMM13, TIMM17A, TIMM17B, TIMM21, TIMM22, TIMM23, TIMM23B, TIMM29, TIMM44, TIMM50, TIMM8A, TIMM8B, TIMM9, TIMMDC1, TIMP1, TIMP3, TINAGL1, TIPARP, TIPE1, TIPIN, TIRAP, TJAP1, TJP1,
TJP3, TK1, TKFC, TLCD1, TLCD3B, TLCD5, TLE1, TLE2, TLE3, TLE4, TLE5, TLE6, TLK1, TLK2, TLL2, TLN1, TLN2, TLR5, TLX1, TLX3, TM2D1, TM2D2, TM2D3, TM6SF1, TM7SF2,
TM7SF3, TM9SF1, TM9SF2, TM9SF3, TMA16, TMA7, TMBIM1, TMBIM4, TMBIM6, TMC4, TMC7, TMCC2, TMCO1, TMCO6, TMED1, TMED10, TMED2, TMED3, TMED4, TMED5, TMED7, TMED8, TMED9, TMEFF2, TMEM100,
TMEM101, TMEM102, TMEM106C, TMEM107, TMEM108, TMEM11, TMEM115, TMEM116, TMEM117, TMEM120A, TMEM121B, TMEM126A, TMEM127, TMEM128, TMEM129, TMEM131, TMEM132A, TMEM132B, TMEM134, TMEM138, TMEM141, TMEM145, TMEM147, TMEM14A, TMEM14B,
TMEM14C, TMEM150B, TMEM150C, TMEM154, TMEM160, TMEM161A, TMEM161B, TMEM163, TMEM164, TMEM167A, TMEM167B, TMEM168, TMEM170A, TMEM170B, TMEM175, TMEM177, TMEM178B, TMEM179, TMEM18, TMEM181, TMEM183A, TMEM184A, TMEM184C, TMEM185A, TMEM186,
TMEM187, TMEM191C, TMEM192, TMEM196, TMEM198, TMEM200B, TMEM200C, TMEM203, TMEM205, TMEM208, TMEM209, TMEM214, TMEM216, TMEM217, TMEM219, TMEM222, TMEM223, TMEM229B, TMEM231, TMEM242, TMEM243, TMEM245, TMEM248, TMEM25, TMEM250,
TMEM254, TMEM255A, TMEM255B, TMEM256, TMEM256-PLSCR3, TMEM259, TMEM26, TMEM260, TMEM263, TMEM266, TMEM267, TMEM33, TMEM35B, TMEM38A, TMEM39A, TMEM39B, TMEM41A, TMEM41B, TMEM42, TMEM43, TMEM44, TMEM45A, TMEM50A, TMEM50B, TMEM51,
TMEM52, TMEM53, TMEM59, TMEM59L, TMEM62, TMEM63A, TMEM63B, TMEM63C, TMEM65, TMEM67, TMEM68, TMEM69, TMEM70, TMEM74, TMEM74B, TMEM79, TMEM86A, TMEM87A, TMEM87B, TMEM8B, TMEM9, TMEM91, TMEM92, TMEM94, TMEM97,
TMEM9B, TMPO, TMPPE, TMSB15A, TMSB15B, TMSB4X, TMT1A, TMT1B, TMTC1, TMTC2, TMTC3, TMTC4, TMX1, TMX3, TMX4, TNC, TNFAIP1, TNFAIP8, TNFRSF10D, TNFRSF1A, TNFRSF21, TNIK, TNIP1, TNIP2, TNK1,
TNK2, TNKS, TNKS2, TNNC2, TNNI3, TNNI3K, TNNT1, TNPO1, TNPO2, TNPO3, TNRC18, TNRC6A, TNRC6B, TNS1, TNS2, TOB1, TOB2, TOGARAM1, TOM1, TOM1L1, TOM1L2, TOMM20, TOMM22, TOMM34, TOMM40,
TOMM40L, TOMM5, TOMM6, TOMM7, TOMM70, TONSL, TOP1, TOP1MT, TOP2A, TOP2B, TOP3A, TOP3B, TOP6BL, TOPBP1, TOPORS, TOR1A, TOR1AIP1, TOR1AIP2, TOR1B, TOR2A, TOR3A, TOX4, TP53, TP53BP1, TP53BP2,
TP53I11, TP53I13, TP53INP2, TP73, TPBG, TPBGL, TPCN1, TPD52, TPD52L1, TPGS1, TPGS2, TPI1, TPK1, TPM1, TPM3, TPM4, TPMT, TPP2, TPRA1, TPRG1L, TPRKB, TPRN, TPST1, TPT1, TPX2,
TRA2A, TRA2B, TRABD, TRABD2A, TRABD2B, TRADD, TRAF1, TRAF2, TRAF3, TRAF3IP2, TRAF3IP3, TRAF6, TRAF7, TRAFD1, TRAIP, TRAK1, TRAM1, TRAM1L1, TRAM2, TRAPPC1, TRAPPC10, TRAPPC11, TRAPPC13, TRAPPC14, TRAPPC2,
TRAPPC2B, TRAPPC2L, TRAPPC3, TRAPPC4, TRAPPC6B, TRAPPC8, TRAPPC9, TRAV5, TRDMT1, TRERF1, TREX1, TRGV9, TRIAP1, TRIB1, TRIB2, TRIB3, TRIM11, TRIM13, TRIM16, TRIM16L, TRIM2, TRIM21, TRIM23, TRIM25, TRIM26,
TRIM27, TRIM29, TRIM3, TRIM32, TRIM33, TRIM35, TRIM36, TRIM37, TRIM39, TRIM4, TRIM41, TRIM45, TRIM46, TRIM47, TRIM52, TRIM54, TRIM56, TRIM59, TRIM65, TRIM67, TRIM69, TRIM8, TRIM9, TRIO, TRIOBP,
TRIP10, TRIP11, TRIP12, TRIP13, TRIP4, TRIP6, TRIQK, TRIR, TRIT1, TRMT1, TRMT10A, TRMT10C, TRMT11, TRMT112, TRMT13, TRMT1L, TRMT2A, TRMT2B, TRMT6, TRMT61B, TRMU, TRNT1, TROAP, TRPA1, TRPC4AP,
TRPM3, TRPM4, TRPT1, TRPV2, TRUB1, TRUB2, TSACC, TSC1, TSC2, TSC22D1, TSC22D2, TSC22D3, TSC22D4, TSEN15, TSEN2, TSEN34, TSEN54, TSFM, TSHZ2, TSHZ3, TSKU, TSLIG1, TSLIG2, TSLIG3A, TSLIG3B,
TSLIG3C, TSLP, TSNAX, TSNAX-DISC1, TSPAN1, TSPAN10, TSPAN11, TSPAN12, TSPAN13, TSPAN15, TSPAN17, TSPAN19, TSPAN3, TSPAN31, TSPAN33, TSPAN5, TSPAN9, TSPO, TSPYL2, TSPYL4, TSR1, TSR2, TSR3, TSSC4, TSSK3,
TSSK6, TST, TSTD2, TTBK1, TTC1, TTC13, TTC16, TTC17, TTC19, TTC21A, TTC21B, TTC23, TTC23L, TTC27, TTC28, TTC3, TTC31, TTC32, TTC33, TTC38, TTC39A, TTC4, TTC5, TTC7A, TTC8,
TTC9, TTC9C, TTF1, TTF2, TTI1, TTI2, TTK, TTL, TTLL11, TTLL12, TTLL13, TTLL5, TTLL6, TTYH1, TTYH2, TTYH3, TUBA1A, TUBA1B, TUBA1C, TUBA4A, TUBB, TUBB2A, TUBB3, TUBB4A, TUBB4B,
TUBD1, TUBE1, TUBG1, TUBGCP2, TUBGCP3, TUBGCP5, TUBGCP6, TUFM, TUFT1, TULP3, TULP4, TUSC1, TUSC2, TUSC3, TUT4, TUT7, TVP23B, TVP23C, TWIST1, TWIST2, TWNK, TWSG1, TXLNA, TXLNB, TXLNG,
TXN, TXN2, TXNDC11, TXNDC12, TXNDC15, TXNDC16, TXNDC17, TXNDC9, TXNIP, TXNL1, TXNL4A, TXNL4B, TXNRD1, TXNRD2, TYK2, TYRO3, TYSND1, TYW1, TYW1B, TYW2, TYW3, TYW5, TZMP1, U2AF1, U2AF1L4,
U2SURP, UACA, UAP1, UAP1L1, UBA1, UBA2, UBA5, UBA52, UBAC1, UBAC2, UBALD1, UBALD2, UBAP1, UBAP1L, UBAP2, UBAP2L, UBB, UBC, UBE2A, UBE2B, UBE2D2, UBE2D3, UBE2E1, UBE2F, UBE2F-SCLY,
UBE2G2, UBE2H, UBE2J1, UBE2J2, UBE2K, UBE2L3, UBE2L5, UBE2L6, UBE2M, UBE2N, UBE2O, UBE2Q1, UBE2Q2, UBE2R2, UBE2S, UBE2T, UBE2V1, UBE2W, UBE2Z, UBE3B, UBE3C, UBE3D, UBE4A, UBE4B, UBFD1,
UBIAD1, UBL3, UBL4A, UBL5, UBL7, UBN1, UBN2, UBOX5, UBP1, UBQLN2, UBQLN4, UBR1, UBR2, UBR4, UBR5, UBR7, UBTD1, UBTF, UBXN11, UBXN2A, UBXN2B, UBXN4, UBXN6, UCHL1, UCHL3,
UCHL5, UCK1, UCKL1, UCP2, UFC1, UFD1, UGDH, UGGT1, UGP2, UGT3A2, UGT8, UHMK1, UHRF1, UHRF2, UIMC1, ULBP1, ULBP3, ULK2, ULK3, ULK4, UNC119, UNC119B, UNC13B, UNC13D, UNC45A,
UNC5B, UNC5C, UNC79, UNC93B1, UNG, UNK, UNKL, UPF1, UPF2, UPF3A, UPK3BL1, UPP2, UPRT, UQCC1, UQCC2, UQCC3, UQCC4, UQCC5, UQCC6, UQCR10, UQCR11, UQCRB, UQCRC1, UQCRC2, UQCRH,
UQCRHL, UQCRQ, URB1, URB2, URI1, URM1, UROD, UROS, USE1, USF1, USF3, USHBP1, USO1, USP10, USP11, USP12, USP14, USP15, USP16, USP18, USP19, USP20, USP21, USP22, USP24,
USP25, USP27X, USP28, USP3, USP30, USP31, USP32, USP33, USP34, USP35, USP36, USP37, USP38, USP39, USP4, USP40, USP42, USP44, USP45, USP46, USP47, USP48, USP49, USP5, USP51,
USP53, USP54, USP6NL, USP7, USP8, USP9X, USPL1, UST, UTP11, UTP14A, UTP18, UTP23, UTP25, UTP3, UTP4, UTP6, UTRN, UVRAG, UVSSA, UXS1, UXT, VAC14, VAMP1, VAMP2, VAMP4,
VAMP8, VANGL1, VANGL2, VAPA, VAPB, VARS1, VARS2, VASH1, VASH2, VASP, VAT1, VAT1L, VAV1, VAV3, VAX2, VCAN, VCF1, VCL, VCP, VCPIP1, VCPKMT, VDAC1, VDAC2, VDR, VEGFA,
VEZF1, VGF, VGLL2, VGLL4, VILL, VIM, VIPAS39, VIRMA, VKORC1, VKORC1L1, VLDLR, VMA12, VMA22, VMAC, VMP1, VPS11, VPS13A, VPS13C, VPS13D, VPS16, VPS18, VPS25, VPS26A, VPS26C, VPS28,
VPS29, VPS33A, VPS33B, VPS36, VPS37A, VPS37B, VPS37C, VPS37D, VPS39, VPS41, VPS4A, VPS4B, VPS50, VPS51, VPS52, VPS53, VPS72, VPS8, VPS9D1, VRK1, VRK3, VRTN, VSIG1, VSTM2B, VSTM2L,
VTA1, VTI1A, VTN, VWA1, VWA2, VWA3B, VWA5B2, VWA7, VWA8, WAC, WAPL, WARS1, WAS, WASF1, WASF3, WASHC2A, WASHC2C, WASHC3, WASHC4, WASHC5, WASL, WBP1, WBP1L, WBP2, WDCP,
WDFY1, WDFY2, WDFY3, WDHD1, WDPCP, WDR1, WDR11, WDR12, WDR13, WDR17, WDR18, WDR19, WDR20, WDR24, WDR25, WDR26, WDR27, WDR3, WDR31, WDR35, WDR36, WDR37, WDR4, WDR41, WDR43,
WDR45, WDR45B, WDR46, WDR47, WDR48, WDR53, WDR54, WDR59, WDR62, WDR7, WDR70, WDR72, WDR74, WDR75, WDR77, WDR81, WDR82, WDR83, WDR83OS, WDR87, WDR90, WDR91, WDSUB1, WDTC1, WEE1,
WFDC10A, WFDC3, WHAMM, WHR1, WIF1, WIPF2, WIPF3, WIPI1, WIPI2, WIZ, WLS, WNT10B, WNT2B, WNT5A, WNT7A, WNT8B, WNT9B, WRAP53, WRAP73, WRN, WRNIP1, WSB2, WSCD1, WSCD2, WTAP,
WTIP, WWC1, WWC2, WWOX, WWP1, WWP2, WWTR1, XAB2, XBP1, XKR4, XKR6, XKR9, XKRX, XPA, XPC, XPNPEP2, XPNPEP3, XPO1, XPO4, XPO5, XPO7, XRCC1, XRCC3, XRCC4, XRCC5,
XRCC6, XRN1, XRN2, XRRA1, XTBD1, XXYLT1, YAF2, YAP1, YARS1, YARS2, YBEY, YBX1, YBX2, YBX3, YDJC, YEATS4, YES1, YIF1B, YIPF1, YIPF2, YIPF3, YIPF4, YIPF5, YIPF6, YJU2,
YJU2B, YKT6, YLPM1, YME1L1, YOD1, YPEL1, YPEL2, YPEL4, YPEL5, YRDC, YTHDC1, YTHDC2, YTHDF1, YTHDF2, YTHDF3, YWHAG, YWHAH, YWHAQ, YWHAZ, YY1, YY1AP1, ZBBX, ZBED11, ZBED4, ZBED5,
ZBED8, ZBED8L, ZBTB1, ZBTB10, ZBTB11, ZBTB12, ZBTB14, ZBTB16, ZBTB17, ZBTB18, ZBTB20, ZBTB22, ZBTB25, ZBTB26, ZBTB3, ZBTB33, ZBTB35, ZBTB37, ZBTB38, ZBTB39, ZBTB4, ZBTB40, ZBTB41, ZBTB43, ZBTB45,
ZBTB48, ZBTB49, ZBTB5, ZBTB6, ZBTB7B, ZBTB7C, ZBTB8B, ZBTB9, ZC2HC1C, ZC3H10, ZC3H12A, ZC3H12C, ZC3H13, ZC3H14, ZC3H15, ZC3H18, ZC3H3, ZC3H4, ZC3H6, ZC3H7A, ZC3H7B, ZC3H8, ZC3HC1, ZC4H2, ZCCHC10,
ZCCHC12, ZCCHC14, ZCCHC17, ZCCHC2, ZCCHC24, ZCCHC4, ZCCHC7, ZCCHC8, ZCCHC9, ZDHHC1, ZDHHC12, ZDHHC13, ZDHHC16, ZDHHC17, ZDHHC18, ZDHHC2, ZDHHC21, ZDHHC24, ZDHHC3, ZDHHC5, ZDHHC6, ZDHHC8, ZDHHC9, ZEB1, ZEB2,
ZER1, ZFAND1, ZFAND2A, ZFAND2B, ZFAND3, ZFAND4, ZFAND5, ZFAND6, ZFAT, ZFC3H1, ZFHX2, ZFHX4, ZFP1, ZFP14, ZFP28, ZFP30, ZFP36L1, ZFP37, ZFP41, ZFP62, ZFP64, ZFP69B, ZFP82, ZFP90, ZFP91,
ZFP91-CNTF, ZFPL1, ZFR, ZFTRAF1, ZFX, ZFYVE1, ZFYVE16, ZFYVE19, ZFYVE21, ZFYVE26, ZFYVE27, ZFYVE28, ZFYVE9, ZGPAT, ZGRF1, ZHX1, ZHX1-C8orf76, ZHX3, ZIC2, ZIK1, ZKSCAN1, ZKSCAN2, ZKSCAN3, ZKSCAN4, ZKSCAN5,
ZKSCAN8, ZMAT1, ZMAT2, ZMAT3, ZMAT5, ZMIZ1, ZMIZ2, ZMPSTE24, ZMYM1, ZMYM2, ZMYM3, ZMYM5, ZMYM6, ZMYND11, ZMYND12, ZMYND19, ZMYND8, ZNF10, ZNF106, ZNF107, ZNF112, ZNF117, ZNF12, ZNF133, ZNF134,
ZNF136, ZNF138, ZNF140, ZNF141, ZNF142, ZNF143, ZNF146, ZNF148, ZNF155, ZNF16, ZNF165, ZNF169, ZNF17, ZNF174, ZNF175, ZNF18, ZNF180, ZNF181, ZNF182, ZNF184, ZNF185, ZNF189, ZNF19, ZNF195, ZNF197,
ZNF2, ZNF20, ZNF200, ZNF202, ZNF205, ZNF207, ZNF211, ZNF212, ZNF213, ZNF215, ZNF217, ZNF219, ZNF221, ZNF222, ZNF223, ZNF224, ZNF225, ZNF226, ZNF227, ZNF229, ZNF23, ZNF230, ZNF233, ZNF235, ZNF239,
ZNF24, ZNF248, ZNF25, ZNF250, ZNF251, ZNF254, ZNF256, ZNF26, ZNF260, ZNF263, ZNF264, ZNF266, ZNF267, ZNF268, ZNF273, ZNF274, ZNF276, ZNF28, ZNF280B, ZNF280C, ZNF280D, ZNF281, ZNF282, ZNF283, ZNF284,
ZNF285, ZNF286A, ZNF286B, ZNF292, ZNF296, ZNF3, ZNF30, ZNF300, ZNF302, ZNF304, ZNF317, ZNF318, ZNF32, ZNF320, ZNF322, ZNF326, ZNF329, ZNF331, ZNF333, ZNF334, ZNF335, ZNF337, ZNF34, ZNF341, ZNF343,
ZNF345, ZNF35, ZNF350, ZNF354A, ZNF354B, ZNF354C, ZNF358, ZNF362, ZNF365, ZNF383, ZNF384, ZNF385A, ZNF385B, ZNF385C, ZNF391, ZNF394, ZNF395, ZNF396, ZNF398, ZNF404, ZNF407, ZNF408, ZNF410, ZNF416, ZNF417,
ZNF419, ZNF420, ZNF425, ZNF426, ZNF428, ZNF429, ZNF43, ZNF431, ZNF432, ZNF436, ZNF438, ZNF44, ZNF440, ZNF441, ZNF443, ZNF444, ZNF445, ZNF446, ZNF449, ZNF45, ZNF451, ZNF460, ZNF461, ZNF462, ZNF470,
ZNF473, ZNF48, ZNF484, ZNF485, ZNF486, ZNF487, ZNF488, ZNF490, ZNF493, ZNF496, ZNF500, ZNF501, ZNF502, ZNF503, ZNF507, ZNF511, ZNF511-PRAP1, ZNF512, ZNF513, ZNF514, ZNF516, ZNF517, ZNF518A, ZNF519, ZNF521,
ZNF524, ZNF526, ZNF527, ZNF528, ZNF529, ZNF530, ZNF540, ZNF543, ZNF544, ZNF546, ZNF547, ZNF548, ZNF549, ZNF550, ZNF551, ZNF552, ZNF554, ZNF555, ZNF557, ZNF558, ZNF561, ZNF562, ZNF564, ZNF565, ZNF566,
ZNF567, ZNF568, ZNF569, ZNF57, ZNF570, ZNF571, ZNF572, ZNF574, ZNF575, ZNF577, ZNF579, ZNF580, ZNF581, ZNF582, ZNF584, ZNF585A, ZNF585B, ZNF586, ZNF587, ZNF587B, ZNF589, ZNF592, ZNF593, ZNF594, ZNF596,
ZNF597, ZNF598, ZNF599, ZNF605, ZNF606, ZNF607, ZNF608, ZNF609, ZNF610, ZNF611, ZNF613, ZNF614, ZNF615, ZNF616, ZNF619, ZNF620, ZNF622, ZNF623, ZNF624, ZNF625, ZNF625-ZNF20, ZNF627, ZNF628, ZNF629, ZNF638,
ZNF639, ZNF641, ZNF644, ZNF646, ZNF649, ZNF652, ZNF653, ZNF654, ZNF655, ZNF66, ZNF664, ZNF668, ZNF669, ZNF674, ZNF675, ZNF677, ZNF678, ZNF680, ZNF682, ZNF684, ZNF687, ZNF688, ZNF689, ZNF691, ZNF692,
ZNF696, ZNF697, ZNF699, ZNF7, ZNF70, ZNF701, ZNF703, ZNF704, ZNF706, ZNF709, ZNF71, ZNF710, ZNF711, ZNF713, ZNF714, ZNF718, ZNF721, ZNF724, ZNF726, ZNF738, ZNF74, ZNF740, ZNF746, ZNF747, ZNF749,
ZNF75A, ZNF75D, ZNF76, ZNF764, ZNF766, ZNF768, ZNF77, ZNF770, ZNF771, ZNF772, ZNF773, ZNF774, ZNF775, ZNF778, ZNF780A, ZNF780B, ZNF782, ZNF784, ZNF786, ZNF787, ZNF789, ZNF79, ZNF790, ZNF791, ZNF792,
ZNF793, ZNF8, ZNF800, ZNF805, ZNF81, ZNF821, ZNF827, ZNF829, ZNF83, ZNF837, ZNF839, ZNF84, ZNF843, ZNF846, ZNF85, ZNF850, ZNF852, ZNF853, ZNF862, ZNF865, ZNF875, ZNF878, ZNF879, ZNF880, ZNF891,
ZNF91, ZNF92, ZNFX1, ZNG1A, ZNHIT1, ZNHIT2, ZNHIT3, ZNHIT6, ZNRD2, ZNRF1, ZNRF2, ZP3, ZRANB2, ZRANB3, ZSCAN12, ZSCAN16, ZSCAN18, ZSCAN2, ZSCAN20, ZSCAN21, ZSCAN22, ZSCAN23, ZSCAN25, ZSCAN26, ZSCAN30,
ZSCAN32, ZSCAN5A, ZSCAN9, ZSWIM1, ZSWIM2, ZSWIM3, ZSWIM4, ZSWIM6, ZSWIM7, ZSWIM8, ZSWIM9, ZW10, ZWINT, ZXDC, ZYG11B, ZYX, ZZEF1, ZZZ3
